GO term: regulation of cardiac muscle hypertrophy in response to stress
Species: Canis lupus familiaris
Database: Gene Ontology annotations
Description: Any process that modulates the frequency, rate or extent of cardiac muscle hypertrophy in response to stress.
Identifier: GO:1903242
Parent terms: is a regulation of cardiac muscle hypertrophy; is a regulation of cardiac muscle adaptation; is a regulation of response to stress
Regulates: regulates cardiac muscle hypertrophy in response to stress
Child terms with annotated genes: negative regulation of cardiac muscle hypertrophy in response to stress (2)
Aspect: biological process
Evidence codes: IEA electronic annotation

Genes annotated directly (1):
- BMP10 (bone morphogenetic protein 10): involved in, IEA

Further genes annotated to more specific terms (2):
ATP2B4 LMNA
